microRNA set: NONMMUG026672
Species: Mus musculus
Database: miEAA, NPInter precursor

microRNAs (3):
mmu-mir-223, mmu-mir-34a, mmu-mir-374b
